Organism: Homo sapiens
Source: MSigDB 2026.2.Hs, GO biological process

Members (347):
ABHD17A, ACAA2, ACD, ADCK1, ADD1, ADD2, ADD3, AKT1, ANAPC15, ANKRD27, APC, APC2, ARAP1, ARFGEF1, ARHGAP28, ARHGAP6, ARHGEF18, ARHGEF2, ARHGEF7, ARPIN, ASB2, ATM, ATRX, ATXN7, AURKB,
AURKC, AVIL, BAK1, BAZ1B, BCL2L1, BECN1, BIRC5, BMERB1, BMP4, BMP7, BNIP3, BOK, BRCA1, BUB1, BUB1B, BUB3, C11orf65, CAMSAP2, CAPG, CAPZA1, CAPZA2, CAPZA3, CAPZB, CARMIL1, CARMIL2,
CAV3, CCNB1, CCNF, CCP110, CDC20, CDCA8, CDH5, CDK10, CDK5RAP2, CENATAC, CENPF, CEP128, CEP97, CFL1, CGNL1, CHEK1, CIB1, CKAP2, CLASP1, CLASP2, CLIP3, CLSTN3, CLU, CORO1A, CORO1B,
CRACD, CTC1, CTNNA2, CTPS1, CYRIB, DCP2, DLC1, DMRT1, DNAI3, DUSP1, DYNC1H1, DYNC1I1, DYNC1I2, DYNC1LI1, DYNLL1, DYNLL2, DYNLRB1, DYNLRB2, DYNLT1, DYNLT3, DYRK1A, EML2, EP300, EPS8, ERCC1,
ERCC4, ESPL1, EVI5L, EXOSC10, F11R, FBXO43, FBXO5, FEZ1, FEZ2, FGF13, FKBP4, FLCN, FLII, FNIP1, FXN, FZD9, G3BP1, G3BP2, GAS2L1, GAS2L2, GDI2, GEN1, GHITM, GMFB, GMFG,
GNL3L, GPX1, GSN, HASPIN, HDAC6, HDGFL3, HGF, HIP1R, HNRNPA1, HNRNPC, HNRNPU, HORMAD1, HORMAD2, HSPA1A, HUWE1, IFI6, IGF1, IK, INCENP, INPP5J, INPP5K, IQCJ-SCHIP1, KANK1, KANK2, KANK3,
KANK4, KAT2A, KAT2B, KATNB1, KATNIP, KIF24, KLHL22, KNL1, KNTC1, LCMT1, LILRB2, LIMA1, LIMK2, LMOD1, LMOD2, LMOD3, LPAR1, LRRK2, LUZP1, MAD1L1, MAD2L1, MAD2L1BP, MAD2L2, MAP1B, MAP2,
MAP4, MAPRE1, MAPT, MARCHF7, MCRS1, MID1IP1, MIR138-1, MIR149, MIR20A, MIR21, MIR214, MISO1, MPHOSPH9, MPV17L, MTFP1, MTM1, MTOR, MTPN, MUL1, MYADM, MYOC, NAA10, NANOS2, NAT10, NAV3,
NBDY, NBN, NDC80, NME6, NOL3, NPM1, NUF2, NUPR1, OAZ3, ODF2L, OMA1, OPA1, PAK2, PARL, PARP1, PARP3, PFN1, PHF23, PHLDB2, PICK1, PIF1, PIK3CA, PIK3R1, PINK1, PINX1,
PLEKHH2, PLK1, PML, POT1, PPARG, PPFIA1, PPIF, PRAP1, PRELID1, PRKCD, PRKN, PRP4K, PRRT2, PSMD10, RAB10, RAB40B, RAB7A, RAD1, RAD21, RAD50, RBM14, RDX, RHPN1, RHPN2, RHPN2P1,
RTEL1, S1PR1, SAXO6, SCFD1, SCIN, SEC22B, SETMAR, SHANK1, SHANK3, SKA1, SKA3, SLC25A5, SLC35F6, SLIT2, SLX1A, SLX1B, SLX4, SMAD4, SMARCA5, SMCR8, SMG6, SNCA, SPC24, SPC25, SPDL1,
SPEF1, SRC, SSH1, SSH2, SSH3, STMN2, STN1, STYXL1, SVIL, SWAP70, TACSTD2, TAOK1, TBC1D30, TBC1D7, TBCD, TCHP, TEN1, TENT4B, TERF1, TERF2, TERF2IP, TESK1, TEX14, TFRC, TINF2,
TJP1, TMEFF2, TMEM14A, TMEM39A, TMEM67, TMOD1, TMOD2, TMOD3, TMOD4, TMSB4X, TNKS, TNKS2, TOM1L1, TOM1L2, TP53, TPR, TPX2, TRIAP1, TRIM32, TRIM37, TRIM54, TRIOBP, TRIP13, TRIR, TTBK2,
TTK, TUBB4A, TWF1, TWF2, USP10, USP44, VAT1, VIL1, VILL, WAPL, WAS, WASF2, WASHC2C, WDR44, XRCC1, XRCC3, XRN1, YAP1, ZNF207, ZW10, ZWILCH, ZWINT

Set: GOBP_NEGATIVE_REGULATION_OF_ORGANELLE_ORGANIZATION
negative regulation of organelle organization
Exact source: GO:0010639
